GO term: regulation of cell cycle phase transition
Species: Gallus gallus
Database: Gene Ontology annotations
Description: Any process that modulates the frequency, rate or extent of cell cycle phase transition.
Identifier: GO:1901987
Synonyms: cell cycle control; regulation of cell cycle transition
Parent terms: is a regulation of cell cycle process
Regulates: regulates cell cycle phase transition
Child terms with annotated genes: regulation of cell cycle checkpoint (19); negative regulation of cell cycle phase transition (135); positive regulation of cell cycle phase transition (57); regulation of mitotic cell cycle phase transition (171); regulation of meiotic cell cycle phase transition (8); regulation of metaphase/anaphase transition of cell cycle (45); regulation of cell cycle G2/M phase transition (70); regulation of cell cycle G1/S phase transition (80)
Aspect: biological process
Evidence codes: IBA biological aspect of ancestor; IEA electronic annotation; ISS sequence or structural similarity

Genes annotated directly (3):
- DBF4B (DBF4 zinc finger B): involved in, IBA
- SIX3 (SIX homeobox 3): involved in, IEA; ISS
- DBF4 (DBF4 zinc finger): involved in, IBA

Further genes annotated to more specific terms (229):
A0A8V0YHD2, A0A8V0YYM3, ABRAXAS1, ADAM17, ADAMTS1, AMBRA1, ANAPC4, ANAPC5, ANAPC7, ANKRD17, APC, APPL2, ATAD5, ATF2, ATM, ATP2B4, ATR, ATRIP, ATVR1, AVEN, BLM, BRCA1, BRCC3, BRD7, BRE,
BUB1, BUB1B, CCND1, CCND2, CCND3, CCNE1, CCNH, CDC14A, CDC14B, CDC16, CDC23, CDC25A, CDC6, CDC73, CDK1, CDK10, CDK2AP2, CDK5RAP2, CDK5RAP3, CDK7, CDKN1A, CDKN1B, CDKN1C, CDKN2B, CDT1,
CENPE, CENPF, CENPJ, CEP63, CHEK1, CHFR, CHMP4C, CLOCK, CLSPN, CPSF3, CRLF3, CUL3, DACT1, DCUN1D3, DDB1, DLG1, DNA2, DONSON, DOT1L, DTL, DTX3L, DYNC1LI1, DYRK3, E2F1, E2F7,
EIF2AK4, EIF4G1, EME1, EME2, ERCC3, ERCC6, ETAA1, FAM107A, FAM83D, FANCD2, FBXO31, FBXO5, FEM1B, FGF10, FHL1, FZR1, GEN1, GLI1, GLTSCR2, GPNMB, GPR132, GSG2, H2AX, HECW2, HINFP,
HORMAD1, HORMAD2, HSF1, HSF3, HSP90AA1, HUS1, INHBA, INO80, INTS3, INTS7, KIF14, KLHL18, KLHL22, KMT2E, KNTC1, LCMT1, LOC426385, LSM10, LSM11, MAD1L1, MAD2L1, MAD2L1BP, MAPK11, MAPK15, MARK3,
MBTPS1, MIIP, MN1, MNAT1, MOS, MRE11, MRNIP, MSH6, MTBP, MYO16, NABP1, NABP2, NBN, NDC80, NEK1, NEK11, NEK6, NPM2, NSMCE2, PABIR1, PAF1, PARP9, PAXIP1, PDIK1L, PINX1,
PKP3, PLCB1, PLK1, PLK3, PMS2, PPP2CA, PRKDC, PRPF19, PRPF4B, PSME1, PSME3, PTEN, PTPN6, RAB11A, RAD1, RAD17, RAD21, RAD51B, RAD9A, RAD9B, RB1, RBL1, RBL2, RCC2, RDX,
RFWD3, RGCC, RINT1, RIOK2, RPA2, RPS27L, RPTOR, RRM1, RRM2, RRM2B, SASS6, SDE2, SKA3, SPDL1, STIL, STK35, STK38, STOX1, STXBP4, SUSD2, TAOK1, TAOK3, TBX2, TCIM, TEX14,
TFAP4, TICRR, TIMELESS, TIPIN, TIPRL, TOPBP1, TP53BP1, TPR, TRIP13, TSNAX, TTI1, TTK, UFL1, UIMC1, USP28, USP44, VPS4A, VPS4B, WAC, WDR76, WEE1, XPC, XRCC3, ZFP36L2, ZFYVE19,
ZNF207, ZNF830, ZW10, ZWILCH
